Organism: Homo sapiens
Source: Human Phenotype Ontology gene annotations

Genes with this phenotype in their diseases (4):
- BPTF (bromodomain PHD finger transcription factor): Kaposi sarcoma, susceptibility to (OMIM:148000)
- IL6 (interleukin 6): Kaposi sarcoma, susceptibility to (OMIM:148000)
- STIM1 (stromal interaction molecule 1): combined immunodeficiency due to STIM1 deficiency (OMIM:612783, 1/1)
- TNFRSF4 (TNF receptor superfamily member 4): combined immunodeficiency due to OX40 deficiency (OMIM:615593, 3/3)

Phenotype: Kaposi's sarcoma
A systemic disease which can present with cutaneous lesions with or without internal involvement. Tumors are caused by Human herpesvirus 8 (HHV8), also known as Kaposi's sarcoma-associated herpesvirus (KSHV).
Identifier: HP:0100726
Parent terms: is a Neoplasm of the skin
